# positive regulation of odontogenesis

Organism: Sus scrofa
Source: Gene Ontology annotations
Aspect: biological process
Evidence codes: IEA electronic annotation

Any process that activates or increases the frequency, rate or extent of the formation and development of a tooth or teeth.

Genes annotated directly (2):
- CD34 (CD34 molecule): involved in, IEA
- MSX1 (msh homeobox 1): involved in, IEA

Identifier: GO:0042482
Synonyms: positive regulation of tooth development; up regulation of odontogenesis; up-regulation of odontogenesis; upregulation of odontogenesis
Parent terms: is a regulation of odontogenesis; is a positive regulation of animal organ morphogenesis
Regulates: positively regulates odontogenesis
